# Hemophagocytic Lymphohistiocytosis

Organism: Homo sapiens
Source: miEAA, HMDD precursor

microRNAs (9):
- hsa-mir-19a
- hsa-mir-21
- hsa-mir-423
- hsa-mir-143
- hsa-mir-223
- hsa-mir-144
- hsa-mir-142
- hsa-mir-106b
- hsa-mir-451a
